Pax5 (paired box 5) (part 4 of 4)
Mus musculus, TFLink, small- and large-scale evidence

Targets, continued:
Cyb5d1, Cse1l, Gamt, Haus5, Myl9, Krt32, Lilra6, Snrpg, Gorasp2, Hnrnpdl, Spata1, Nedd4, Abi3, Mctp2, Fsd1l, Wdfy1, Rps6ka4, Zfp639, E030030I06Rik, Klhl14, Hddc2, Smim12, Nup93, Serpina3f, Maco1,
Thoc2, Sgsh, Dnajc24, Cd19, Atp6v1c2, Cox14, Mpv17l, Slc6a6, Mamdc4, Trim46, Supt16, Man1c1, Dram2, Cnot6l, Cd79b, Shisal2a, Dennd4b, Pkn3, Zfp146, Mfap3, Skic2, Nat2, Fkbp3, Srl, Abca1,
Ckap5, Cntnap1, Tmem35b, Slc35f6, Susd1, Klf9, Kcnq2, Nmnat3, Pcif1, Ddx19b, Psmc5, Nfkb2, Apoo, Atp6v0c, Cd53, Ube2d3, Zer1, Snx33, Insig1, Ipo9, Svop, Tmem147, Sdhd, Myl10, Erg,
Gipc3, Stx16, Ufsp2, Erbb2, Rsbn1, Zfp382, Sp100, Scrn2, Tefm, Fbxo38, Ints3, Apoh, Arfgef1, Trmt6, Ifitm3, Pgs1, 9430097D07Rik, Emc3, Mgat4a, Mocs1, Itpr2, Igkv14-111, Edaradd, Ube2t, Lrrc41,
Gramd4, Rdm1, Wnk2, Timm17a, Gm10941, Wipf1, Marchf9, Map3k14, Myo10, Rgs7, Arf4, Mthfs, Dbr1, Vps54, Nadsyn1, Med1, Exosc8, Kbtbd2, Or11q2, Lgr6, Tfpi, Txndc15, St3gal6, Fam20c, Pdcd2,
Tab3, Zfp202, Fam227a, Resf1, Plpp5, Prmt7, Bcl9, Fmn2, Selplg, Mtif2, Mitf, Hnrnpul1, Gpatch2, Evi2a, Csrp2, Iglc2, Atrip, Tmem184c, Arf1, Inafm1, P2rx3, H2ac12, Acacb, Pierce2, Hpcal1,
Slamf8, Epm2a, Uqcrb, Rpl7a, Depp1, Phka1, Ctsc, Rsad1, Mbtps1, Fam131a, Igkv9-124, Dimt1, Atg13, Trpc4ap, Magohb, R3hcc1l, Mrps26, Itprip, Ppil3, Mctp1, Phf20l1, Usp30, Btla, Mogat1, Dnajb9,
Fam120b, Nrcam, Sgo2, P4ha2, Smc3, Hrob, Sat1, Gramd1c, Spcs3, 6430548M08Rik, Ppp2r1b, Fdxacb1, Rps13, Gad1, Bcl2l1, Slfn2, Mtmr3, Ptprf, Mbnl1, Hdlbp, Bloc1s1, Fkbp5, Ssr1, Rnaseh2c, Cnpy4,
Abhd4, Foxa3, Mrpl24, Ankra2, Abcg3, Fetub, Tmem117, Rnf208, Pcsk7, Ikbke, Tnnt3, Tars1, Brd1, Garem1, Znhit3, Shisa3, Tg, Nedd9, Zw10, Irf9, Clba1, Slc39a8, Rfx2, Zmynd15, Zfr,
Rasl10a, Icam2, Sardh, Jrk, St6galnac6, Fmnl1, Ptpn1, Ube2j2, Myo1f, Zfp827, Fbh1, Adprm, Pts, Ccnb1, Satb1, Cadm1, Pex11g, Tasp1, Swi5, Dhcr7, Fcho1, Ube2b, Pgk1, Atp6v1a, Zfp809,
Gpt2, Igkv10-94, Ptgs1, Prpf19, Sox12, Dnajc11, Lrrc4c, Dclre1a, Dnajc28, Galnt17, Wdr86, Bri3bp, Carmil3, Golt1b, Fbxw2, Dnaaf10, Rer1, Pelp1, Nrbf2, Nup160, Cep85, Apc, S100a2, Rarg, Med19,
Terb1, Dnase1, Usp48, Arhgap31, Prkag2, Myrf, Zbed6, Necap1, Cyfip1, Ccdc122, Gon7, Zfp595, Arhgap26, Scamp2, Srsf5, Ift70a1, Egln2, Dhx16, Ccnt1, Gm29394, Calm5, Xpo7, Sbno2, Ddx19a, Lysmd4,
Slc9a8, Qrfp, Dpp4, BC024978, Arl5b, Rab2a, Asph, Nans, Scd1, Slc25a16, Prkca, Rad51b, Ficd, Cenpx, Aqp3, Fbl, Unc13a, Mob3a, Sytl2, Xcl1, Wdtc1, Gpr137, Fpgt, Pik3r1, Polr2l,
Tnfaip8l2, Izumo4, Cnst, Olfml2b, Iglj4, Bub1, Rasal2, Sgf29, Spata6l, Usp6nl, Hpd, Mbtps2, Slc22a21, Cycs, Scaf8, Hypk, Shisa4, Smim20, Rras, Gtf3c2, Terf2ip, Entpd1, Mpi, Ppp3cb, Mr1,
Rnpc3, Cd68, Mtfmt, Aebp2, 4833439L19Rik, Itfg1, Fes, Uso1, Zfp780b, Drc11, Cfap20, Dhx30, Rpl35, Vps13a, Cryzl1, Capns1, Afg1l, Rps5, Atrnl1, Dmxl2, AI606181, Gnl2, Hmgn2, Kpna2, Camk1d,
Draxin, Septin1, Isy1, Bnip3, Eif4enif1, Slc25a23, Zfp148, Mgme1, Tmem268, Pet117, Ssu72, Fam72a, Hyls1, Triqk, Top1, Borcs5, Polr1d, Atad1, Meaf6, Dab2ip, Mgat1, Arhgef40, Fbxo9, Col13a1, Prr7,
Prr14, Nat8f1, Jag1, Dnajc16, Eepd1, Xpr1, Phospho1, Nwd1, H2ac15, Fth1, Isoc1, Cntd1, Nisch, Zfp1, Ptpn13, Ccdc120, Phf5a, Rbpms2, Adck2, Dcun1d2, Ggta1, Pitpnm1, Gja10, Glud1, Tmf1,
Lyrm4, U2surp, Ppp4r2, Spata22, Serpinc1, Ranbp1, Llph, Fam20a, Trim62, Phxr2, Prps1, Cdc42se2, Uqcrfs1, Macroh2a1, Bub3, Rsph6a, Lrrfip1, Gpr61, Ggt5, Hnf1b, Ocstamp, Rrad, Rpl18a, Rasal3, Ddx52,
Cnot3, Kazald1, Grb10, Ncoa2, Caprin2, Rhcg, Ifitm1, Ttk, Drc4, Pax5, Drd1, Stx11, Gnas, Rab3il1, Tmem126b, Ext1, Skor1, Agtpbp1, Lin37, Cdkl4, Evi2b, AU040320, Fndc3a, Ikbkg, Ctps1,
Numbl, Hes6, Taf12, Zmiz1, Dgat1, Ptch1, Pmm1, Fos, Abcc4, Fbxl5, Fbxo36, Cstdc2, Med29, Pdcd6, Fchsd1, Ltf, 6430550D23Rik, Sympk, Slc39a13, Kctd9, Dnajc15, Tnnt2, Rragc, Rassf3, Klhl26,
Ccdc28b, Arhgap20, Prdx6, Tsen34, Prps1l3, Gm13283, Tcam1, Cdin1, Fmo5, Dkkl1, Rasl11b, Lax1, Ighv1-54, Dhx15, Itgb1bp1, Tubgcp5, Ddx10, Slc6a13, H3-3a, Btbd19, Ggact, Ighv14-4, Bcam, Cep164, Mtarc2,
Gstt1, Stau1, Hapln4, Rtel1, D5Ertd579e, Zfp658, Fam24a, Smg6, Selenof, Mxra8, Atic, Akr1b10, Six1, Efhb, Sowahd, Hmgb1, Gdf1, Armh1, Fmnl2, Kif2c, Gtpbp2, Tmem87b, Ulk1, Cfap54, Nipa2,
Ndufs2, Usp40, Il27ra, Abcc5, Capn3, Abr, Casp3, Ap5b1, Sf3b2, Coa5, Tusc3, Rasd2, Ppp1r8, 4930544D05Rik, Pdgfa, Gm10840, BC035044, Rpsa, Srbd1, Sir2l1, Kctd19, Neurog3, Dhrs7b, Acbd5, Fgd2,
Scamp3, Angptl2, Tvp23b, Irf4, Ptges3l, Tzmp1, Niban2, Cx3cl1, Arl16, Mospd3, Cdv3, Slx9, H2ac18, Tnks2, Csnk1g3, Acsl3, Adam17, Frem1, Sash1, Ulk3, Man1a, Necap2, Castor1, Dnaaf19, Prpf3,
Tmem69, Tdp1, Shcbp1l, Cacng3, Fkbp8, Hspa2, Kcnb2, Bst2, Ppm1f, Far1, Plekha3, Cyp27a1, Nr2c2ap, Dph6, Aarsd1, Niban3, Arl1, Rap1gds1, Ptcd3, Prpsap2, Dlg1, Smarcc2, Slc25a27, Epn1, Hdgf,
Cdc25b, Sumo2, Atg4c, Plekha6, Zzef1, Katna1, Bud13, Mdm2, Cfap52, Mycn, Dnajc14, Dnmt3a, Zfp746, Acbd6, Lyrm9, Top1mt, Sdr39u1, Tasor2, Ccdc107, Fosb, Pfkfb2, Cdk4, Deptor, Sav1, Eva1c,
Pde7b, Tprkb, Kdm6a, Pcyt1b, Psmc3, Nol12, Cd2bp2, Qsox1, Napepld, 4931422A03Rik, Glipr2, Gk, Cfap53, Tpm3, Rcn3, Twf2, Adora2b, Ndufa1, Papln, Fbxw13, Bach1, Gm21992, Paqr3, Slc5a5, Phf19,
Moap1, Zfp622, Plcb3, Sppl3, Edil3, Gm10699, Lrpprc, Kdm4c, Igkv4-71, Ccdc25, Mrpl13, Liat1, Rragb, Riok1, Mrps24, Krtap28-13, Sntg1, Mtmr1, Prelid3b, Fkbp4, Wdfy2, Zscan20, Limch1, Spata7, Fam111a,
Noct, Nupr1, Gm10644, Igkv8-19, Mgat2, Dmap1, Atxn2l, Nlgn2, Prrg2, Tgfb2, B4galnt1, Pip4p1, Nelfb, Nup50, Sidt2, Lrp6, Psmb2, Trmt10b, Ddost, Cwc15, Surf4, Alyref, Sf3b4, Ubr2, Neurl2,
Itgav, Pigz, Dnali1, Bst1, Cdc45, Bcl7b, Sgpp1, Mtrr, Krit1, Zranb1, Btnl10, Lamc1, Foxp4, Pla2g4b, Bltp1, Ubqln1, Ubash3b, Xpo4, Tepsin, Spats2, Cep76, Bod1l, Adcy3, Ncbp2, Mzt1,
Wwp1, Fam149b, Rnd2, Lsm7, Stk16, B9d2, Tssk6, Ncaph2, Champ1, Ndufa8, F8, Trex2, Terf1, Stk40, Bnip3l, Ndufaf4, Mreg, Mef2d, Ftl1, Tgfbr2, Mtmr2, Rassf6, Epop, Rrp1, Cox7c,
Klhl12, Edrf1, Ift20, Fcer1g, Ddx23, Rps28, Scnn1g, Trav3-1, Cul1, Etnk2, Fancd2, Tmem38a, Spns2, Nudt9, Prkag3, Glg1, Gmpr2, Paqr9, Plcl2, Fxn, Ap1b1, Rictor, Tlcd3a, Cpt2, Cfap206,
Ccbe1, Tmem64, Cpt1a, Pcnp, Dnaja2, Meak7, 2310009B15Rik, Gon4l, Eci2, Fam20b, Ubxn6, Dars2, Pabpc1l, Txnl4a, Trim2, Ufm1, Sf1, Wdr45b, Mapkapk2, Pitx3, Rwdd2a, Sp4, Tmem220, Arhgap4, Btnl9,
Gpaa1, Mims1, Klrg2, Dlx1, Pon2, Irf2bp1, Ogt, Plekhm2, Lemd2, Ly6d, Pilrb2, Adra1a, Kcnd2, Atp5f1c, Itga4, Mmrn1, Rtn4r, Agxt, Ccnf, Tmc7, Dnpep, Rbm45, Tmem208, Meiob, Cnn3,
Tifab, Nucb1, Ddrgk1, Acot9, Anapc4, Dok4, Ube2v2, Eloa, Ccdc71l, Wdr6, Ccdc61, Rex1bd, Commd4, Fitm2, Ttpal, Igkv12-89, Dcaf13, Pappa2, Ddx41, Plagl1, Slc31a1, Phyh, Lhfpl4, Atl1, Ifi35,
Tlnrd1, Gpr27, Oas2, Numb, Rgl1, Ppp6c, Spryd4, Trim37, Lamc3, Klf2, Pitrm1, Prdm10, Acot8, Cilk1, Psme1, Parpbp, Tbc1d14, Tmem45a, Arid3b, Polr2b, Mtf1, Puf60, Or8g54, Zfp706, Nbas,
Cd180, Calb1, Nsun3, Hrh1, Tmem270, Tfb1m, Polrmt, Tmem178, Ahcy, Dguok, Zfp786, Ect2, Rab23, Iscu, Ppp3ca, Stk11ip, Kif7, Clns1a, Kcna7, Szt2, Gsap, Fasl, Hyal2, Spef1l, Pnldc1,
Ccdc14, Glb1l, Or4x11, Cradd, Zranb3, Map3k8, Trmt112, Gigyf2, Taf8, Acer3, Rflnb, Aar2, Rasa1, Polr3f, Elac1, Tex261, Ckmt2, Riok3, BC025920, Uty, Cdh3, Scgb1c1, Pou3f3, Il10ra, Dpy19l1,
Sephs1, Cdkl3, Pex16, Ppia, Foxf1, Dmtf1, Phf10, Tbc1d31, 2010315B03Rik, 1810024B03Rik, Gins3, Fez2, Hbq1a, Itgam, Bicd2, Slc31a2, Mast3, Arhgap22, Rab11a, Arid1a, Rab43, Kdm7a, Ttc39d, Tmprss7, Fuz,
Arnt, Retreg2, Ccdc97, Usp3, Gak, 3110070M22Rik, Disp2, Cuta, Smarca4, Limd2, Kcnc3, Ncstn, Rhot2, Tbr1, Ubap2l, Hbq1b, Sag, Hsdl2, Rpl14, Rccd1, Zeb1, Tmem102, Ywhab, Pdzd8, Qdpr,
Aspscr1, Polr2i, Crisp2, Col6a2, Plscr2, Abcb7, Slc1a3, Acyp1, Zfp142, Eif3j2, Elf2, Neu3, Zfp57, Pum1, Myd88, Tacc3, Agbl1, Chst7, Add3, Atp4a, Gli2, L3hypdh, Zfp85, Oxct1, Zfp942,
Fst, Dennd2c, Ncapg, Rnaset2a, Smpd4, Dpep2, Znrf4, Ahsa2, Noc2l, Arhgef12, Sdccag8, Atp6v0a1, Slc25a5, Pcp4, Zfp729a, Commd1b, Trim45, Adprs, Xylb, Cpsf3, Nfix, Wnk4, Shld2, Amz2, Med6,
Cacna2d3, Tmem108, Tmed1, Zfp655, Ang, Eif2s2, Lsm4, Arl6ip6, Ap1m2, Rad17, Topors, Zzz3, Usp35, H2bc21, H1f10, Crtap, E130116L18Rik, Cbx7, Tprg1l, Wbp11, Rpp40, Ccnq, Arid4b, Vps35l, Prmt9,
Sema5a, Btk, Rbbp7, Fnbp4, Axin2, Tmem141, Sphk2, Ahi1, Srprb, Mia2, Cdk5r2, Fam91a1, Rbbp8, Cwc27, Yaf2, Dcp1b, Mbd5, Ak9, Cyp46a1, Plscr1, Pold3, Arid5a, Cfl2, Dcn, Tbc1d22b,
Abcc1, Igkv1-133, Sft2d1, Chchd6, Nuak2, H2-M10.3, Snapc2, Tom1l1, Zfp260, Thap2, Snrpa, Esr1, Hjurp, Nprl2, Rgs5, Rbx1, Hps1, Fam117b, Slc30a9, Catspere2, Cbr4, Cpox, Pdpk1, Mon1a, Ppp1r2,
Zfp958, Gzmm, Zfp609, Trmt10a, Fkbp1b, Tmem14c, Gtpbp4, Drap1, Slc6a17, Cip2a, Mrpl51, Rps27a, Spag4, Micu1, Igsf8, Stard3nl, Sgsm3, Ccdc157, Pip5k1c, Cdpf1, Katnip, Morn2, Ddx51, Ttyh3, Tomm34,
Kynu, Mrpl47, Ccdc78, Timm8a1, Yipf2, Ehmt1, Gcdh, Afap1, Aars2, Meig1, Ifngr1, Zfp459, Ubxn11, Aaas, Cenpv, Usp14, Dcbld1, Gm20695, Akt3, Dennd1c, Nr2f6, Galnt10, Aig1, Anks1b, Crlf3,
Ndnf, Zfand2b, Tyro3, Morf4l1, Slc22a8, Cox8a, Chchd1, Txlna, Nup35, Samd9l, Trav8d-2, Rab39a, Zdhhc14, Maip1, Map3k11, Pole4, Zkscan16, Mpp2, Ube2z, Nup42, Chst11, Ftsj1, Ostm1, Sertad1, Ubac1,
Cln3, Dglucy, Hexd, Ets1, Cox6c, Dok7, Hsf2, Nudt5, Dtx1, Slc38a3, Ndufv2, Rrbp1, H2-T10, Stk31, Gpx1, Syt7, Serpinb6a, Ssc5d, Mbd3, Aldh3a2, Foxred1, Madd, Chmp7, Mab21l1, Ighv8-6,
Bltp3b, Nfkbia, Pik3cg, Dolk, Cog8, Ube2c, Cdca3, Rflna, Ifi27, Ighv1-55, Sh2b2, Vps28, Wwc1, Gpr162, Gfra2, Mrps23, Ubiad1, Igsf11, Sort1, Adap1, Limd1, Elovl5, Trappc6b, Ssr2, Tmem177,
Pex12, Gria3, Lats1, Stard4, Zxdc, Tmem8b, Lrriq3, Dnajb11, Syt13, Mmp13, Slc60a2b, Slc61a1, Fhl3, Rnf220, Polr2a, Dut, Rbm4b, Wsb1, Lig3, Ctss, Extl1, Slc8b1, Ttl, Ndufv3, Myadm,
Snw1, Atp7b, Gm10719, Rbm27, Eif2b1, Tmem184b, Pan2, Slc15a5, Gm28053, Txk, Bpi, Ptrh1, Crybg2, Hat1, Igkv6-15, Aatk, Cyp4f13, Rnasek, Skic8, Mettl26, Ash1l, Pnrc2, Anp32b, Kcnk2, Nubp1,
Fam133b, Nufip1, Clk3, Itgb3bp, Smim30, Lurap1, Sumo3, Gata3, Or7g21, Ivd, Kctd18, Abcg4, Ccno, Ankrd44, Arrb1, Nt5c3, Zfr2, Prickle4, Sdf2, Zyg11b, Max, Prkn, Rpl35a, Adam19, N4bp2l2,
Zfp365, Spryd7, Nfkbib, Gm20503, Ppp2r3a, Gstm7, Lacc1, Atpaf2, Mcl1, Slc66a2, Shisal1, Bmf, Zfp503, Mri1, Plod3, Phykpl, Rab20, Eif3g, Dpm2, Fndc3b, Sdhaf2, Ttc9c, 9530068E07Rik, Rdh13, Dnmt1,
Slc50a1, Txnrd2, Ccne1, Taf15, Pfdn6, Dynlt2b, Brwd1, Brdt, Zfp747l1, Lyzl6, Laptm4a, Pgbd1, Ext2, Ldah, Gpr19, Tent4a, Tmem51, Pkp1, Neu1, Nup54, Ubc, Mgst2, Nhlrc1, Rpl36, Gpbp1,
Iigp1c, Gdpd2, Ube3a, Fbxo17, Serinc1, Dpf1, Ugp2, Ahrr, Scn1a, Traj41, Mcidas, Snx1, Slc4a11, Pygl, Nxn, Oser1, Trib2, Mdfic, Zfp120, Tmtc2, Hmgcs1, Kremen2, Lekr1, Tspyl4, Bcl2,
Poc1a, Fam78b, Fam89b, Elk4, Fam220a, Nufip2, Slc35c1, Rnf135, Polr1a, Nr2c2, Ttn, Ada, Aldh16a1, Rbm25, Atp5f1d, Glrx5, Arl8a, Scrn3, Rara, Ccdc134, Thbs1, Zfp36l1, Nras, Grm1, Tex264,
Fam107b, Atp1b3, Fubp1, Tecpr1, Grm8, Pwwp3b, Tagap, Fam168a, Kcnk6, Mlycd, Dnal4, Tent5d, Tnip2, Pepf, H2bc3, Atp8b2, Dync1li1, Ldlrap1, Mif, Cby1, Ltbp2, 4930553M12Rik, Helq, Rhot1, Casd1,
Mrpl4, Maea, Git2, Cst7, Rsrp1, Or2w3, Tmod1, Ankrd27, Map3k10, Psmd11, Pjvk, S100a11, Lrguk, Borcs8, Heg1, C4bp, Dusp1, Csnk1g2, Ift52, Zfp58, Dda1, Rnf144a, Emsy, Exosc10, Galnt12,
Ftsj3, Bcr, Hist1h2ap, Tubb3, Rbm12b1, Defb47, Mccc2, Snapin, Slc9a1, Calm3, Asxl2, Milr1, Sptbn1, Ppfia1, Cenpq, Acot13, Ctla2a, Emp1, Nectin3, Fkbp2, Pax9, Tmem191, Arhgap1, Strn3, Dock8,
Dipk2a, Parl, Als2, Cebpb, Rrm2b, Tbpl1, H3c2, Klhl28, Kiaa0100, Lyz2, Rprd1a, Miox, E2f7, Eif3i, Bmpr1b, Cct4, Mrps5, Msantd3, Fbxo25, Rpa1, Fiz1, Dynll1, Pfn2, Cyb5a, Prpf40a,
Gmfb, Kif11, Nopchap1, Cyfip2, Pald1, Tfr2, Gxylt2, Tor1aip2, Boc, Rpl7, Folr1, Tmem217, Slfn8, Pecam1, Vps45, Emc10, Gimap1, Cage1, Zswim8, Ypel1, Sccpdh, Rnf149, Snx21, Phf12, Ctnnb1,
Pum3, Cblc, Thoc1, Stkld1, Robo3, Gadd45gip1, Bcas3, Gadd45a, Shc1, Dbndd2, Ubxn4, Galnt18, Anapc16, Ccdc34, Gnaz, Zfp768, Tmppe, Pfkfb4, Rcbtb1, Plau, Mtpap, Shld1, Wtap, Peg10, Osbpl3,
Retreg3, Hsd17b11, Rac2, Cdc20, Med18, Gm5447, Memo1, H2ac21, St6gal1, Scyl3, Wrap53, Nek8, Dvl1, Denr, Ankrd63, Stpg2, Rps16, Snx24, Pigyl, Plec, Sorcs2, Gfm1, Ndor1, Eea1, Bag4,
Atp1a2, Slc35a2, Lcmt1, Plekhb1, Elapor1, Aurka, Mtif3, Prpf31, Rhbdd3, Bpgm, Rab40c, Rab1a, Smc2, Ptcd2, Ganc, Dpm1, Acss2, Igkv3-2, Epsti1, Myef2, Cdk5rap2, Ap1g1, Xrcc6, Lrig1, Rab30,
Cxxc4, Tigd2, Ccdc33, Det1, Lmbr1, Polr2c, Hook1, Mbnl2, Tmem243, St8sia2, P4ha3, Rpp38, Rhpn2, Nsg2, Fbxl17, Nr6a1, H2-Q7, Crlf1, Nkain4, Il2rg, Mcrs1, Tasor, Nt5c1a, Rab22a, Naf1,
Sema4a, Rpl17, Flg2, Zyx, Ppt1, Eeig1, Map4k4, Tmem237, Selenok, Nxf1, Atp2b2, Sergef, Ccdc17, Asnsd1, Pcnt, Sugp1, Irag2, Actr8, Mcm6, Smpd3, Ndfip2, Trav13-1, Dnaja3, Pmel, Ergic2,
Fbxw4, Cckbr, Fam241b, Sirpa, Zc3h6, Dlc1, Tmem59, Pstpip1, Med16, Slc23a2, Slc12a8, Castor2, Ppargc1a, Zfp683, Samm50, Coro1a, Gng3, Acy1, Mrps31, Haus1, Asap3, Hsd17b2, Snrpa1, Vcf2, Cpsf4,
Hps4, Pspc1, Ap4e1, 2810408A11Rik, Mgat5b, Ccnyl1, Noa1, Gemin7, Vcpkmt, Gata3un, Ift54, Txndc9, Iba57, Pgf, Lhx9, Slc4a3, Tmem50a, Slc29a2, Odad1, Ank, Kdm1b, Naa16, Got1, Aen, Ap3d1,
Rad54l, Atmin, Gm8206, Cfap45, Cda, Csf2rb2, Dcp2, Fam193a, Desi1, Slc7a3, Ercc5, Znrf2, Pi4ka, Sdk2, Rsph3a, Ndrg1, Ass1, Dpy19l3, Mtf2, Akr1e1, Prpf4, Prcc, Enoph1, Pop7, Scyl2,
Lrfn3, Dcaf6, Spring1, Gm20715, Ogdh, Cfap157, Acvr1b, Xpnpep2, Iws1, Cog7, Fut8, Npepl1, Slc35h1, E2f6, Daglb, Unk, Galk2, Kcnq5, Nipsnap3b, Zfyve1, Slc16a6, Mbnl3, Trav13n-4, Ammecr1, Ubox5,
Cab39, Ighv1-69, Socs2, Zbtb45, Dusp16, Mvb12a, Dtx3l, Entr1, Krtap5-4, Mtnd1, Igf2bp3, Mknk2, Ung, Ssbp3, Ralgapa1, Abcf1, Zbtb7c, Susd5, Igkv2-109, Acvrl1, Mrnip, Ldb1, Pcmt1, Mvd, Cdk6,
Tmem266, Gtf3c5, Acadvl, Faf1, Spdye4c, Mlxipl, Zfp974, Pus7, Frmd4b, Alad, Ucp2, Dpf2, Lamtor2, Ighmbp2, Rell1, Incenp, Zfp949, Gars1, Tmem175, Oxsr1, Rnf167, Thap1, Pdcd10, Cul2, Atg10,
Rexo4, Lgals3bp, Tusc1, Eif3c, Noxo1, Mrpl21, Pla2g2c, Tpt1, Tut4, Slc2a9, Spast, Matcap1, Cux1, Dusp12, Cdip1, Erlec1, Polr1f, Slc25a25, Vav2, Hps6, Klf16, Fyttd1, B3gnt7, Xkr5, Zfp239,
Ecsit, Chkb, Dmwd, Ttc9b, Ighv8-2, Rabgef1, Slitrk5, Mlh3, Marchf6, Nsun2, Sipa1l1, Dusp22, Zfp1003, Dtx2, Il12a, Plekhh1, Flt1, Kif20b, Enpp2, Bclaf1, Mfsd2a, Pdk2, Tppp3, Smyd3, Man1b1,
Prdm4, Smagp, Dyrk1b, Smox, Fam234a, Mark2, Krtcap2, Cers5, Gm27021, Slc41a3, Ptpa, Ranbp17, Prtn3, Adrm1, Arl4c, Ppp1r9b, Fasn, Plcg2, Jmjd7, Pwp1, Cfap46, Zbtb40, Gpr135, Mylpf, B3galnt1,
Taco1, Ncam2, Pde1a, Ehd3, Mttp, Cd36, Poln, A930003A15Rik, Gm3468, Ankrd26, Smcr8, Casp8ap2, Fbxl3, Fam114a2, Tubb4b, Atf7ip, Epas1, Eya1, Trp53, Ece2, Tstd3, Pacsin2, Sapcd2, Fam120a, 1110004F10Rik,
Zfp644, Toe1, Arpp19, Klhdc4, G3bp2, Ldha, Mtx2, Cd72, Ptpn12, Dxo, Mettl18, Gopc, Gm5475, Jam3, Bcl7c, Iqce, Zbtb41, Carinh, Poglut3, Srgap2, Nle1, Wdr11, Ermp1, Actr1b, Mphosph10,
Mrpl42, Or5t16, Pdha1, Rmnd1, Prep, Cntnap5b, Tenm3, Slc10a3, Mynn, Hint2, Isl1, Ginm1, Tspan9, Pvalb, Bsn, Ubl5, Hoxc9, Ano7, Golga7, Gas2l1, Zfp456, Timm8b, Rbpjl, Tmem170b, Dpy19l4,
Lrp10, Utp3, Hlcs, Hsbp1, Ccdc88c, Eif4e, Slc37a4, Zfp354c, Zmynd10, Ddx24, Tubg2, Decr1, Fundc2, Nagk, Xkr6, Ddx25, Ptma, Mertk, Tulp1, Glrx2, Adgrg6, Gbf1, Parp11, Lap3, Nme2,
Eif5a2, Ca3, Rnf168, Tti2, Frmpd1, Large1, Frmd6, Ccdc88a, Mdc1, Dok1, Arhgap12, Tst, Ankrd6, Pals1, Zfp318, Cdk20, Crtc3, Ca2, Ewsr1, Rps3a1, Blm, Chd6, Fbxl6, Plp2, Kat2a,
Gmnn, Pwwp3a, Igkv15-103, Ttll10, Sart1, Dele1, Bmi1, Dnah12, Ppp1r35, Lyrm7, Etnk1, Pbld1, Mpp1, Prr23a1, Wdr31, Tcf4, Sema3a, Colgalt1, Aco2, Mcee, Naca, Inafm2, Emd, Zbtb18, 4933427D14Rik,
Ppfia4, Guf1, Ascc1, Dctpp1, Bloc1s5, Slc25a26, Slc19a1, Atg16l2, Sacs, Cwf19l2, Rhbdd1, Fignl1, Pdzrn3, Cldn12, Cttn, Tmem223, Rbm43, Gtf3c1, Tomm22, Abhd6, Ppp1r7, Btbd3, Aif1, Evi5, Mtm1,
Ube2h, Ctu1, 4930519G04Rik, Oas1c, Ttc13, Fam8a1, Ccdc62, Bpifb4, Oxa1l, Slc39a4, Tk2, Ube2g2, Cct2, Igkv6-25, Tom1l2, Tpcn2, Armcx5, Bfsp2, Ndufb3, Zbtb3, Kbtbd11, Coprs, Gapdh, Metrnl, Bcs1l,
Rbm3, Setbp1, Surf1, Ryr1, Cyp2j9, Fbxo32, Lasp1, Foxj3, Cpm, Mipep, Zfp592, Ccnh, Snx19, Pnpo, Zhx1, Rpap2, Slc24a4, Klhl25, Zfp386, Itprid2, Csnk2b, Sh3tc1, Mcoln3, Spata32, Ncapd2,
Coq8a, Exosc2, Washc4, Zfp280b, C8g, Tcf24, Piezo1, Slc71a2, Psmc2, Wdr37, Esrp2, Fstl5, Mdm4, Cdh4, Golim4, Morn4, Efcab7, Oscp1, Ktn1, Akr1a1, Snrpb, Orc4, Hvcn1, Clgn, Zfp280c,
Smad7, Rpa3, Rem2, Dgcr6, Senp7, Ncoa4, Gpr180, Srpk1, Rdh5, Msh6, Sec61g, B4galt1, Npy2r, Zfp708, Matk, Foxred2, Snrnp27, Fam162a, Htatip2, Yeats4, Trim7, Imp3, Lck, Usp54, Gm6658,
Ly6k, Nsmce2, Efnb2, Nasp, H2ac20, Adam23, Arfrp1, Mettl1, Agpat3, Frg1, Cdk8, Trim26, Zbtb7b, Alkbh4, Vdac3, Enpp4, Frg2f1, Dusp15, Fn3k, Prrt1b, Pgap3, Slc16a10, Trav4-4-dv10, Cdh24, H2-T22,
Dus3l, Tcp11, Mtfp1, Carnmt1, Usp53, Spsb2, Ccnb2, Cep295, Tor1a, Gcnt2, Parg, Fbxl15, Anks6, Abcg1, Syce2, Cth, Tmem140, Actr2, Trbj1-5, Trpv4, Ly9, Scarb2, Knop1, Foxo4, Kmt2e,
Cwc25, Nlrc4, Mia3, Thrb, Orai1, Il10rb, Plcd1, Chic2, Osgin2, Sem1, Gm20661, Fam163b, Ppig, Mical1, Pprc1, Rad1, Rexo1, Hexim2, Ankle2, Sf3a2, Tdrd5, Ica1l, Rrh, Bik, Rnf103,
Pdp1, Pfn4, Tmem131, Edf1, Pimreg, Rpia, Pcyt2, Cfap299, Cpne3, Ptp4a1, Clcn7, Cimip5, Zfpm1, Hscb, Tmem9, Tcp11l2, Trf, Dkk4, Il16, Csnk2a1, Med8, P2ry12, Nek1, Srgap3, Zfp40,
Atf2, Ctxn2, Abhd12, Lbh, Rnase12, Chd1, Pdzd9, Trmu, Fgl2, Sirt3, Pde11a, Ulbp1, Slc13a4, Tmbim1, Brms1, Ntsr1, Nefh, Acvr1c, Inpp4a, Alg9, Rnd1, Tph1, Ppp2r5e, Glis1, Sft2d2,
Stx5a, Srd5a3, Tmem135, Tnk1, C2cd5, Met, Rad23b, Polr2d, D430019H16Rik, Cep70, Grk3, Vangl2, Mpp7, Gpat4, Extl3, Zfp866, Prodh, Rab37, Cerkl, Gramd1a, Zfp451, Zfp407, Sdhc, Clip1, Ust,
Mpz, E2f1, Prxl2b, Hsph1, Plaat3, Drp2, Eml4, Bri3, Usp27x, Tmem144, Vmac, Adgrg2, Celf1, Abca8b, Rusf1, Prokr1, Oxsm, Ska1, Gng4, Pagr1b, Grpel2, Acp1, Ankrd12, Ciita, Smarcal1,
Ammecr1l, Caprin1, Nck1, Reep4, Acsm2, Inava, Dnttip2, H2bc22, Get1, Miip, Srek1ip1, Top2b, Ywhae, Trip10, Gfus, Dclk2, Cdhr18, Aste1, Fam50a, Adpgk, Rnf7l, Macrod2, Lin7b, Hsd11b1, Dcakd,
Blcap, Cd2ap, Nes, Cherp, Zfp799, Galnt4, Zswim3, Diaph2, Vps11, Cnot9, Fgf12, Cdc23, Elovl1, Grhpr, Selenop, Ltk, Tagap1, Cfap58, Igh-VJ558, Ppp1r3f, Nup107, Kcnf1, Clic4, Ccdc117, H1f4,
Gfod1, Pde8a, Uqcc6, Zfp94, Ercc6l2, Cks1b, Fstl4, Erbb4, Kpna7, D630045J12Rik, Dock9, Kcnk5, B4galt3, Atp6v0a2, Tmem201, Ighj1, Dmpk, Ankfy1, Lrrc36, Irf1, Diaph3, Clec2m, Mtdh, Samd15, Hmgn3,
Slc9d1, Itpr3, Hpn, Farsa, B3gnt2, Auts2, Slc25a45, Dnai4, Qtgal, Papola, Usp8, Dbi, Dzank1, Npepps, Epdr1, Atxn7l1, Rtn4, Pitpnc1, Kdelr1, Micall2, Gpcpd1, P2rx2, Pcdh11x, Kif14, Slc25a42,
Cmtm6, Lrrc51, Vrk3, Cstf3, Glra1, E2f5, Itga9, Nipal4, Zfp580, Kcnj12, Polr1h, P2rx7, Gjc2, Ccr5, Dnajc17, Nudt17, Mrpl48, Clcn2, Eif4a1, Letm1, Efcc1, Arl15, Aqr, Jaml, Amigo3,
Fam13a, Kidins220, Fbxo24, Ngef, Psma1, Edc3, Msh5, Ccdc141, Eif5, Wdr38, Cdh7, Srebf2, Bcl10, Ctu2, Sec31a, Ankrd50, Hcls1, Tmem94, Blmh, Ogfrl1, Zfp518a, Csde1, Nucb2, Thoc6, Rps17,
Tbx19, Tespa1, Gm9955, Lbx2, Mtfr1l, Lrrc8b, Hacl1, Acad12, Srr, Clec4a3, Parvb, Chd2, Smtnl2, Prickle1, Dtymk, Rrp8, Ccp110, Tmem214, Tpm2, Fbxl9, Nectin2, Chit1, Usp28, Dhx58, Proser2,
Bcl6b, Ankrd24, Polg2, Gusb, Mrm2, Crip1, Nudcd3, Ociad1, Etf1, Slc46a1, Mmgt2, Aipl1, Tbcd, Slc46a2, Cdk2, Cnot1, Rab3b, Armc6, Dhrs1, Ighv1-77, Tbc1d20, Alg1, Dffa, Cd2, 4930522L14Rik,
Mfsd8, Asgr2, Mrpl19, Spred1, Nfs1, Rad51ap2, Specc1, Stac2, Cog3, Mapk8ip3, Anp32a, Abcd1, Naglu, Pter, Zc3h3, Hspg2, Elf3, Hmgcl, Timm9, Gdi1, Ckap2l, Rnf187, Zfp512b, Lpar5, Ndc80,
Upf3b, Ypel3, Chd3, Cenpa, Zfp41, Hccs, Zfp941, Cct5, Cd86, Anp32e, Srpra, Hoxb7, Tnfsf14, Htr6, Rbm8a, Scmh1, Nkd1, Tceanc2, Or8g55, Psmg3, Urm1, Ppm1b, Aagab, Adtrp, Hacl2,
Gm49342, Nbeal2, Tpk1, Cox5b, Tox2, Fbn2, Sdc3, Cited2, Zfp119a, Rc3h1, Cited1, Mafk, Luc7l3, Gm20422, Sptlc1, Creb1, Eapp, Wdr17, Tnr, Itm2c, Trappc10, Egr3, Dab1, Trmt10c, Hycc1,
Proser1, Usp12, Usp37, Mapk1, Kif22, Shf, Slc6a12, Fam151b, Hdac4, Drg1, Ice2, 2410002F23Rik, Cnot10, Cdc16, Tbc1d10b, Mtfr1, Net1, Tars2, Slc19a2, Nubpl, Tyw5, Pacrgl, Snx14, Prox1, Clec11a,
Id2, Tmem165, Pggt1b, Idnk, Hmgxb3, Arpc5l, Rab6a, Aasdhppt, Gm9776, Cyb5r3, Depdc1a, Suco, Mtmr14, 2310033P09Rik, Lamb3, Eif3k, Itsn1, Pmaip1, Kdelr3, Vcam1, Smg8, Cd99l2, Ccnjl, Gm3086, Gpx8,
Cd274, Tlcd1, Thra, Grk5, Mymx, Abcb6, Klc3, Nup210, Wdr53, Ffar2, Gosr1, Ptpn2, Skap2, Kbtbd6, Phf6, Sh2d6, Polk, Hic2, Zfp81, Zfp84, Shkbp1, Lrat, Hpf1, Elk1, Galnt1,
Ppp2r3d, Prl3d3, C1ql4, Sbf2, Pcgf5, Nsmce1, Fbxw11, Gm42791, Rtf1, Tipin, Xpa, Gm20403, Mrps7, Polm, Atl3, Vipas39, Acox1, Cenpu, Hsf1, Lancl2, Vwa1, Exd1, Pdcd11, Gcsam, Armcx2,
Hsd17b4, Grb14, Dapk3, Atp6v1d, Enox2, Garin5a, Smad2, R3hdm1, Tet2, Zfp472, Ripor1, Bend6, Hax1, Edc4, Aloxe3, Lcn5, Cyth1, Ifitm10, Tmem258, Tdrd3, Gmppa, Tstd1, Oxnad1, Mapt, Fam229b,
Xrcc4, Lbr, Hdgfl2, Hars2, Ighv8-9, Gtpbp10, Exoc6, Sucla2, Aatf, Pcyox1l, Uimc1, Fastkd5, Isg20l2, Cldn16, Tctn3, Zfp963, Timm22, Akap10, Znhit1, Rps6kc1, Siah1b, Stx7, Syngr2, Atr, Med13,
Zfp566, Arpc2, Igkv3-7, Rcor2, Leng1, Fbxo22, Irf5, Nkx2-2, Fbxl8, Atp6v1g1, Fdxr, Wnt10b, Rxfp3, Snap47, Itpkb, Apba3, Ttc21b, Prdx1, Med26, Gm20390, Traf5, Purg, Ints5, Pknox1, Tbc1d17,
Ssrp1, Slc23a4, Tnfaip1, Cdadc1, Snx20, Ints9, Mbd6, Mrpl2, Batf3, Taf5, Uvssa, Pgls, Kank3, Sfxn5, Ccdc163, Kcnh6, Efl1, Fcrl1, Klhl2, Clint1, Vill, Pcgf6, Zdhhc23, Slc22a20, 6030469F06Rik,
Arb2a, Coro1c, Pou2af1, Suz12, Coa7, Crcp, Thop1, Purb, Cbl, Wee1, Actg1, Ubxn8, Cdc20b, Aim2, Dhx40, Tnfsf8, Bora, Zfp160, Stard10, Hid1, Cacnb3, Mafa, Ireb2, Utp14a, Tmco6,
Asb8, Urb1, Trim30b, Tor4a, Slc27a1, Farsb, Hyal1, Erbin, Lrrc57, Irs1, Zfp995, Or7d11, Wfdc16, Pnpla3, Agfg2, Tln1, Apc2, Wnt7a, Ift81, Nae1, 1810062G17Rik, Tmem242, Atat1, Atl2, Echdc1,
Mapk9, Pdxdc1, Zfp189, Nudt4, Eps8l2, Apoc2, Zbtb1, Zfp267, Atxn7l3, Pik3cd, Letmd1, Tnrc6b, Ccdc159, Caly, Daxx, Hdac5, Sgtb, Slc7a4, Slc67a2, Krr1, Cdiptos, Snx3, Smim7, Bid, Bivm,
Cep135, Tmod3, Atrn, Pheta2, Mid1ip1, Usp5, Wdr26, Hif1an, Coch, Tesk2, Hcrtr1, Arhgap30, Snrpd1, Iqck, Nlrp1a, Gm27029, Syt12, Trim63, Rab12, Cntn6, Kiaa1522, Lsmem1, Rasd1, Sipa1l3, Fam184a,
Ndufb10, Rhoa, Gid8, Fbxo34, Ulk2, Ifna4, Kctd10, Gbp11, Txndc11, Degs2, Aggf1, St6galnac4, Samsn1, Pigo, Slc7a7, Fbxl13, Kcna2, Psma6, Ripor2, Srrt, Slc25a12, Il4i1, Mios, Tfrc, Hnrnpf,
Tspan5, Camsap2, Cox7b, Cfap47, Ndufs7, Nkrf
